# regulation of ERAD pathway

Organism: Macaca mulatta
Source: Gene Ontology annotations
Aspect: biological process
Evidence codes: IBA biological aspect of ancestor; IEA electronic annotation

Any process that modulates the frequency, rate or extent of ERAD pathway.

Genes annotated directly (2):
- HERPUD1 (homocysteine inducible ER protein with ubiquitin like domain 1): involved in, IBA; IEA
- USP19 (ubiquitin specific peptidase 19): involved in, IEA

Further genes annotated to more specific terms (21):
SGTA, UBXN2A, ATXN3, A0A5F8ALB9, USP14, EDEM2, BAG6, UBQLN1, AQP11, UBQLN2, RNFT2, UBXN1, BCAP31, TMX1, RNFT1, USP13, USP25, TMEM259, EDEM1, SIK2, SVIP

Identifier: GO:1904292
Synonyms: regulation of endoplasmic reticulum-associated degradation
Parent terms: is a regulation of proteasomal protein catabolic process; is a regulation of response to endoplasmic reticulum stress
Regulates: regulates ERAD pathway
Child terms with annotated genes: negative regulation of ERAD pathway (7); positive regulation of ERAD pathway (16)
